microRNA: mmu-miR-199b-3p
Species: Mus musculus
Database: DIANA-TarBase v9

Targets supported by HITS-CLIP (108):
Tln1, Kmt5b, Adam19, Pakap, Ssh2, Iffo1, Inafm2, Cibar1, Rnf19a, Shroom3, Ranbp2, Ddx23, Mau2, Pdgfa, Fam107b, Gab1, Clasp1, Nat10, Ogdh, Erich1, Asns, Coq6, Kpna3, Magt1, E130308A19Rik,
Tpra1, Svil, Itga5, Bpnt2, Marchf6, Ccdc47, Wdr6, Zfp213, Rad23b, Phyhd1, Dcph1, Rbm20, Ndufaf4, Ramp2, Rnpep, Spen, Usp14, Manea, Usp38, Mios, Prpf8, H2-K1, Stoml2, Atp6v1c1, Ttn,
Dmpk, Wac, Vegfb, Ilk, Plxna1, Pon2, Vwa5a, Crem, Tab2, Ppil1, Zxdb, Trim35, Epc1, Rgs6, Selenon, Elp1, Arhgap12, Tcf7l2, Myadml2, Actr10, Arpc2, Tom1l2, Mdn1, Me3, Lrrc8c,
Sptbn1, Agtrap, Limch1, Yeats4, Zfp512b, Ptpn3, Col3a1, Hnrnpul2, Chd7, Bltp2, Map3k7, Zfp800, Cops7a, Setd7, Vps25, Rmdn1, Wnk1, Gbf1, Ryr2, Gm28035, Ywhag, Trim55, Zfr, Ncbp1, Zeb1,
Kbtbd3, Zfp292, Slc25a25, Mybpc3, Ddx3x, Nipbl, Obscn, Cox10

Targets supported by qCLASH (5):
Hmgb2 mt-Co3 Pias4 Sfrp1 Tmem38b
